GO term: cellobiose catabolic process
Species: Danio rerio
Database: Gene Ontology annotations
Description: The chemical reactions and pathways resulting in the breakdown of a cellobiose.
Identifier: GO:2000892
Synonyms: cellobiose catabolism
Parent terms: is a disaccharide catabolic process; is a cellobiose metabolic process
Aspect: biological process
Evidence codes: IBA biological aspect of ancestor

Genes annotated directly (1):
- lct (lactase): involved in, IBA
